ascus epiplasm
Candidozyma auris, Gene Ontology annotations

Ascus cytoplasm that is not packaged into ascospores.

Identifier: GO:0072324
Parent terms: is a cellular anatomical structure
Aspect: cellular component
Evidence codes: IEA electronic annotation

Genes annotated directly (1):
- B9J08_003480: located in, IEA
